Organism: Homo sapiens
Source: DSigDB
Evidence: Therapeutic Target Database

Inhibitor (25):
PRKCA, AKT2, MAPK10, RAF1, MAPK9, CYP2D6, LCK, RPS6KB1, GSK3B, ALOX5, MAPK14, SGK1, AKT1, MAPK1, MAPK11, PTGS2, MAPK8, MAPK12, CYP3A4, AKT3, CHEK1, SRC, ROCK1, RIPK2, TNF

Antagonist (1):
IL1R1

Compound: SB 203580
